Relations of Homo sapiens PLCG1 in curated interaction databases, through Pathway Commons

PLCG1 interacts with AASDHPPT (BioGRID) [PMID 22863883]; ABI1 (IntAct) [PMID 20598684]; ABL1 (BIND/IntAct/BioGRID/HPRD) [PMID 1383690, 10708759, 17474147]; ABL2 (IntAct) [PMID 17474147]; ADD1 (BioGRID) [PMID 35831314]; ADNP (IntAct) [PMID 17474147]; AFF2 (IntAct) [PMID 17474147]; AGAP2 (HPRD) [PMID 11823862]; AGTR1 (IntAct/HPRD) [PMID 9516477]; AIRE (IntAct) [PMID 17474147]; AKT1 (IntAct/BioGRID) [PMID 16525023]; ALK (IntAct/BioGRID/HPRD) [PMID 9174053, 9819383, 11888936, 14968112]; AR (IntAct/BioGRID) [PMID 24728074]; ARHGAP32 (BioGRID/HPRD) [PMID 12454018]; ARHGEF11 (IntAct) [PMID 17474147]; ARHGEF2 (BioGRID) [PMID 19805522]; ARHGEF5 (HPRD) [PMID 9314836]; ASAP1 (IntAct) [PMID 17474147]; ASAP2 (IntAct) [PMID 17474147]; ATP5F1A (BioGRID) [PMID 35831314]; ATXN10 (BioGRID) [PMID 35831314]; ATXN7L1 (BioGRID) [PMID 33961781]; AXL (BIND/IntAct/HPRD) [PMID 9178760]; BAG3 (BioGRID/HPRD) [PMID 10980614, 21233200]; BASP1 (BioGRID) [PMID 35831314].
PLCG1 interacts with BCR (BIND/HPRD) [PMID 1383690]; BICRA (IntAct) [PMID 17474147]; BLNK (BioGRID/HPRD) [PMID 9697839, 10684856, 12093870, 12514734]; BMI1 (IntAct/BioGRID) [PMID 34316702]; BTK (HPRD) [PMID 15184383]; C19orf25 (BioGRID) [PMID 33961781]; CACNB3 (IntAct/BioGRID) [PMID 28514442, 33961781]; CAMK2A (BioGRID) [PMID 18292392]; CAST (IntAct) [PMID 17474147]; CAV1 (IntAct/DIP/BioGRID) [PMID 20808760]; CBFA2T3 (BioGRID) [PMID 33961781]; CBL (IntAct/BioGRID/HPRD) [PMID 9489702, 9712732, 12061819, 12803489, 12941616, 16467851 and 4 more]; CCDC120 (IntAct/BioGRID) [PMID 28514442, 33961781]; CCDC6 (BioGRID) [PMID 8628282, 25241761, 32062451]; CCNF (BioGRID) [PMID 36114006]; CD22 (IntAct/BioGRID/HPRD) [PMID 8627166]; CD244 (IntAct) [PMID 24642916]; CD28 (HPRD) [PMID 8386518]; CDC34 (BioGRID) [PMID 29564676]; CFTR (IntAct) [PMID 36012204]; CHAF1A (IntAct) [PMID 17474147]; CISH (BioGRID) [PMID 29593227]; CKAP5 (IntAct) [PMID 17474147]; COPS2 (BioGRID) [PMID 35831314]; COPS3 (BioGRID) [PMID 35831314].
PLCG1 interacts with COPS4 (BioGRID) [PMID 35831314]; COPS5 (BioGRID) [PMID 35831314]; COPS6 (BioGRID) [PMID 35831314]; COPS7A (BioGRID) [PMID 35831314]; COPS7B (BioGRID) [PMID 35831314]; COPS8 (BioGRID) [PMID 35831314]; CSMD2 (IntAct) [PMID 17474147]; CTPS1 (BioGRID) [PMID 26344197]; CTSS (HPRD) [PMID 9164868]; CYS1 (BioGRID) [PMID 33961781]; DAB1 (HPRD) [PMID 15062102]; DAPP1 (HPRD) [PMID 10770799]; DCAF1 (BioGRID) [PMID 35831314]; DDIT4 (IntAct) [PMID 19557001]; DDR1 (IntAct/HPRD) [PMID 10783152, 22057045]; DGKZ (BioGRID/HPRD) [PMID 12890670]; DISC1 (BioGRID) [PMID 33961781]; DLGAP1 (IntAct) [PMID 17474147]; DLGAP2 (BioGRID) [PMID 33961781]; DLGAP3 (IntAct) [PMID 17474147]; DLX4 (IntAct) [PMID 17474147]; DNAJC3 (BioGRID) [PMID 35831314]; DNM1 (HPRD) [PMID 15252117]; DOCK7 (BioGRID) [PMID 35831314]; DOK1 (BioGRID/HPRD) [PMID 7536744, 11071635].
PLCG1 interacts with DOK2 (IntAct/BioGRID) [PMID 28514442, 33961781]; DPP7 (BioGRID) [PMID 22863883]; DPYSL4 (BioGRID) [PMID 33961781]; DTNBP1 (IntAct) [PMID 17474147]; DUSP15 (IntAct) [PMID 17474147]; DUSP9 (BioGRID) [PMID 28675297]; DYNLL1 (BioGRID) [PMID 35831314]; EEF1A1 (IntAct/BioGRID/HPRD) [PMID 11886851, 12898421, 17936057]; EFL1 (BioGRID) [PMID 35831314]; EFS (IntAct) [PMID 17474147]; EGFR (BIND/IntAct/BioGRID/HPRD) [PMID 2173144, 7693694, 7805859, 7993895, 9020117, 9207933 and 10 more]; EHD4 (BioGRID) [PMID 22863883]; EP300 (BioGRID) [PMID 33742100]; EPB41L2 (BioGRID) [PMID 35831314]; EPHA4 (IntAct) [PMID 31413325]; EPHB2 (BioGRID) [PMID 9632142]; EPOR (BioGRID/HPRD) [PMID 15329338, 15644415]; EPX (IntAct) [PMID 17474147]; ERBB2 (IntAct/BioGRID/HPRD) [PMID 1676673, 1683701, 16273093, 22973453]; ERBB3 (IntAct/BioGRID) [PMID 16273093, 22973453]; ERBB4 (BioGRID) [PMID 22973453]; ERRFI1 (BioGRID) [PMID 33961781]; EXTL3 (IntAct) [PMID 17474147]; F2RL2 (IntAct) [PMID 17474147]; FANCA (IntAct) [PMID 17474147].
PLCG1 interacts with FAS (IntAct/DIP) [PMID 20696918]; FCGR2B (IntAct) [PMID 17474147]; FCGR2C (IntAct) [PMID 17474147]; FEM1A (BioGRID) [PMID 33961781]; FGFR1 (BIND/IntAct/DIP/BioGRID/HPRD) [PMID 1656221, 8321198, 9660748, 12601080, 15117958, 18022941 and 6 more]; FGFR2 (IntAct/DIP/BioGRID/HPRD) [PMID 7999363, 15629145, 24440983, 25241761, 35384245, 36736316]; FGFR3 (IntAct/BioGRID) [PMID 35384245, 36736316]; FGFR4 (IntAct/BioGRID/HPRD) [PMID 7518429, 35384245, 36736316]; FLNA (IntAct) [PMID 17474147]; FLNB (IntAct) [PMID 17474147]; FLNC (IntAct) [PMID 17474147]; FLT1 (BIND/IntAct/BioGRID/HPRD) [PMID 9299537, 9398617, 23397142]; FYB1 (IntAct) [PMID 22074159]; FYN (BioGRID/HPRD) [PMID 10586033, 14647465]; GAB1 (IntAct/BioGRID/HPRD) [PMID 8596638, 11507676, 24728074]; GAB2 (BioGRID) [PMID 10391903]; GAREM1 (BioGRID) [PMID 33961781]; GAS2L1 (IntAct/BioGRID) [PMID 26186194, 28514442, 33961781]; GHR (IntAct/BioGRID) [PMID 9632636, 17474147]; GIT1 (BioGRID/HPRD) [PMID 14523024]; GPS1 (BioGRID) [PMID 35831314]; GRAP (HPRD) [PMID 8995379]; GRB14 (BioGRID) [PMID 20932831]; GRB2 (IntAct/DIP/BioGRID/HPRD) [PMID 7516467, 7629168, 9020117, 9281317, 10940929, 12514734 and 4 more]; GRIN1 (HPRD) [PMID 16767099].
PLCG1 interacts with GRIN2A (HPRD) [PMID 9231720]; GRIN2B (HPRD) [PMID 9231720]; GSN (BioGRID) [PMID 9164868]; GTF2H1 (HPRD) [PMID 10467411]; GTF3C4 (BioGRID) [PMID 22863883]; HAVCR2 (IntAct) [PMID 26492563]; HCK (IntAct/BioGRID/HPRD) [PMID 10586033, 23397142]; HERC5 (BioGRID) [PMID 35671810]; HEXA (BioGRID) [PMID 35831314]; HNRNPK (IntAct/BioGRID) [PMID 28514442, 33961781]; HNRNPL (BioGRID) [PMID 28611215]; HNRNPU (DIP) [PMID 7831290]; HOXB3 (IntAct) [PMID 12074588]; HSCB (IntAct/BioGRID) [PMID 28380382]; HSP90AB1 (BioGRID) [PMID 35831314]; HSPA5 (BioGRID) [PMID 35831314]; HSPA6 (BioGRID) [PMID 35831314]; IBTK (BioGRID) [PMID 18596081]; ID4 (IntAct) [PMID 17474147]; IL3RA (IntAct) [PMID 17474147]; INPP5D (HPRD) [PMID 15953601]; INSR (IntAct/BioGRID/HPRD) [PMID 9593725, 11796522, 14568990, 22974441]; IRS2 (BioGRID/HPRD) [PMID 9535722, 22974441]; IRS4 (BioGRID) [PMID 18165436]; ISG20L2 (IntAct) [PMID 17474147].
PLCG1 interacts with ITGB1 (BIND) [PMID 15117958]; ITK (BIND/BioGRID/HPRD) [PMID 10586033, 12163161]; JAK1 (BioGRID) [PMID 14978237]; JAK2 (IntAct/BioGRID) [PMID 14978237, 17474147]; KCNJ5 (IntAct/BioGRID) [PMID 28514442, 33961781]; KDR (BIND/IntAct/BioGRID/HPRD) [PMID 9398617, 10672011, 12598525]; KHDRBS1 (IntAct/BioGRID/HPRD) [PMID 7537265, 8977179, 9045636, 9743338, 10467411, 11960376 and 2 more]; KHDRBS2 (IntAct/BioGRID) [PMID 28514442, 33961781]; KIT (BIND/IntAct/BioGRID/HPRD) [PMID 7520444, 7536744, 7537096, 10022833, 11071635, 14647465 and 3 more]; LAT (BIND/IntAct/BioGRID/HPRD) [PMID 7544353, 9489702, 9729044, 10811803, 11368773, 15696170 and 4 more]; LAT2 (BioGRID/HPRD) [PMID 12514734]; LCK (DIP/HPRD) [PMID 1500851, 20696918]; LCP2 (IntAct/BioGRID/HPRD) [PMID 7706237, 9341187, 9846482, 11390650, 15929943, 16467851 and 1 more]; LDLRAD4 (IntAct/BioGRID) [PMID 26186194, 28514442]; LIFR (HPRD) [PMID 7512571]; LIG3 (IntAct) [PMID 17474147]; LIMD1 (BioGRID) [PMID 22863883]; LMNA (BioGRID) [PMID 35831314]; LRRK2 (IntAct) [PMID 31046837]; LTK (IntAct/BioGRID/HPRD) [PMID 8084603, 35384245]; LYN (HPRD) [PMID 10586033]; LZTS2 (IntAct/BioGRID) [PMID 28514442, 33961781]; MAP4 (IntAct) [PMID 17474147]; MAP4K1 (IntAct) [PMID 17474147]; MAPT (BioGRID) [PMID 9592050, 18467332].
PLCG1 interacts with MCMBP (BioGRID) [PMID 26344197]; MDP1 (BioGRID) [PMID 28675297]; MEPE (IntAct) [PMID 17474147]; MET (IntAct/BioGRID/HPRD) [PMID 7513258, 24728074]; MICALL1 (BioGRID) [PMID 33961781]; MST1R (BioGRID/HPRD) [PMID 8918464]; MT1F (BioGRID) [PMID 33961781]; MTPN (BioGRID) [PMID 33961781]; MVB12B (IntAct/BioGRID) [PMID 26186194, 28514442, 33961781]; MYC (BioGRID) [PMID 29467282]; MYH9 (BioGRID) [PMID 35831314]; NAA40 (BioGRID) [PMID 33916271]; NCAM1 (BioGRID) [PMID 23061666]; NCK1 (HPRD) [PMID 9314836]; NCKIPSD (IntAct/BioGRID) [PMID 28514442, 33961781, 35831314]; NELFB (IntAct) [PMID 17474147]; NELL1 (IntAct) [PMID 21723284]; NFAT5 (IntAct/DIP) [PMID 20080774]; NHSL3 (BioGRID) [PMID 33961781]; NPEPL1 (BioGRID) [PMID 26344197]; NPM1 (IntAct/BioGRID) [PMID 9819383, 14968112]; NSUN2 (BioGRID) [PMID 35831314]; NTMT1 (BioGRID) [PMID 22939629]; NTRK1 (IntAct/BioGRID/HPRD) [PMID 1400471, 1715690, 8384556, 9856458, 10092678, 10708759 and 2 more]; NTRK2 (IntAct/BioGRID/HPRD) [PMID 10092678, 12074588, 12419535, 26253177, 35384245].
PLCG1 interacts with NTRK3 (IntAct/BioGRID/HPRD) [PMID 7657612, 10092678, 35384245]; NUDT5 (BioGRID) [PMID 35831314]; NXF1 (BioGRID) [PMID 22658674]; PAK1 (BioGRID/HPRD) [PMID 12085993]; PALM2AKAP2 (IntAct) [PMID 17474147]; PCM1 (BioGRID) [PMID 8628282, 25241761, 32062451]; PDGFA (BioGRID) [PMID 8443409]; PDGFRA (IntAct/BioGRID/HPRD) [PMID 7535778, 7682895, 25241761, 35384245]; PDGFRB (BIND/IntAct/DIP/BioGRID/HPRD) [PMID 1396585, 7486683, 7678051, 7876130, 8388538, 8443409 and 8 more]; PDIA2 (IntAct) [PMID 17474147]; PECAM1 (BioGRID/HPRD) [PMID 10350061]; PFKP (BioGRID) [PMID 26344197]; PHACTR2 (IntAct) [PMID 17474147]; PICALM (BioGRID/HPRD) [PMID 10926122]; PIK3CA (IntAct/BioGRID) [PMID 8561895, 31585087]; PIK3R1 (IntAct/BioGRID/HPRD) [PMID 9020117, 9489702, 35831314]; PITPNA (HPRD) [PMID 7761838]; PKN2 (BioGRID/HPRD) [PMID 8910519]; PLCB3 (BioGRID) [PMID 35831314]; PLCG2 (IntAct/BioGRID/HPRD) [PMID 12514734, 25241761]; PLD1 (IntAct) [PMID 19323535]; PLD2 (BIND/BioGRID/HPRD) [PMID 12646582, 14744865]; PLXNB1 (BioGRID) [PMID 19805522]; PLXNB2 (BioGRID) [PMID 19805522]; PML (BioGRID) [PMID 17419608].
PLCG1 interacts with PPFIA4 (IntAct) [PMID 17474147]; PRKCE (BioGRID) [PMID 17561374]; PRKD1 (BioGRID/HPRD) [PMID 8885868]; PRKN (BioGRID) [PMID 18671761, 35256949, 35509820]; PRMT8 (BioGRID) [PMID 17925405]; PTK2 (IntAct/BioGRID/HPRD) [PMID 8660853, 10430888, 23397142]; PTP4A1 (BioGRID) [PMID 28675297]; PTP4A2 (BioGRID) [PMID 28675297]; PTPN11 (IntAct/BioGRID/HPRD) [PMID 9020117, 15563458, 35384245, 35831314]; PTPN12 (BioGRID) [PMID 28675297]; PTPN6 (BioGRID) [PMID 27221712]; PTPRJ (BioGRID/HPRD) [PMID 11259588]; PYGB (BioGRID) [PMID 22863883]; RAB11A (IntAct/BioGRID) [PMID 28514442, 33961781]; RAC1 (IntAct) [PMID 19264842]; RACK1 (BioGRID/HPRD) [PMID 8290562]; RAF1 (HPRD) [PMID 8084603]; RAG1 (IntAct) [PMID 17474147]; RAPGEF5 (BioGRID) [PMID 8561895]; RARA (BioGRID) [PMID 9819383]; RASA1 (IntAct/BioGRID/HPRD) [PMID 8084603, 8977179, 9020117, 9743338]; RBM11 (IntAct) [PMID 35914814]; RET (BIND/IntAct/BioGRID/HPRD) [PMID 8628282, 9047383, 25241761, 32062451]; RGS7 (IntAct) [PMID 17474147]; RHOA (BioGRID/HPRD) [PMID 12071848].
PLCG1 interacts with RHOU (BIND/IntAct/HPRD) [PMID 15556869]; RIC8A (BioGRID) [PMID 22863883]; RIN3 (IntAct/BioGRID) [PMID 17474147, 32552912]; RNF40 (BioGRID) [PMID 26344197]; RNF7 (BioGRID) [PMID 33961781]; ROCK2 (BioGRID) [PMID 35831314]; RPL13 (IntAct) [PMID 17474147]; RPL38 (BioGRID) [PMID 22863883]; RRAS (IntAct) [PMID 17474147]; RYR1 (IntAct) [PMID 17474147]; SARNP (BioGRID) [PMID 22863883]; SCARB1 (IntAct) [PMID 14570588]; SEC23A (BioGRID) [PMID 35831314]; SEC24B (IntAct) [PMID 17474147]; SELE (BioGRID/HPRD) [PMID 12960351]; SERPINC1 (IntAct) [PMID 17474147]; SH2B3 (BioGRID) [PMID 8649391]; SH2D1B (IntAct) [PMID 24642916]; SH2D2A (HPRD) [PMID 10692392]; SH3BP2 (IntAct/BioGRID/HPRD) [PMID 9846481, 11390470, 15345594]; SHANK2 (IntAct) [PMID 17474147]; SHANK3 (IntAct) [PMID 17474147]; SHB (BioGRID/HPRD) [PMID 10488157, 12084069]; SHC1 (BioGRID/HPRD) [PMID 8662733, 10652211]; SKIC2 (BioGRID) [PMID 26344197].
PLCG1 interacts with SKIC8 (BioGRID) [PMID 22863883]; SLC23A1 (IntAct) [PMID 17474147]; SNAP91 (HPRD) [PMID 11779129]; SNCA (BioGRID) [PMID 36634849]; SNX11 (BioGRID) [PMID 26186194]; SNX17 (IntAct) [PMID 17474147]; SNX7 (IntAct) [PMID 17474147]; SOCS7 (HPRD) [PMID 9344857]; SOS1 (IntAct/BioGRID/HPRD) [PMID 9020117, 10913276, 10940929, 17474147, 35831314]; SOS2 (IntAct/BioGRID/HPRD) [PMID 10940929, 17474147]; SPANXN4 (BioGRID) [PMID 33961781]; SPEN (IntAct) [PMID 17474147]; SPON1 (HPRD) [PMID 11941371]; SPRY1 (BioGRID) [PMID 19915061]; SRC (DIP/BioGRID/HPRD) [PMID 7510703, 18594017, 20696918]; SRSF2 (BioGRID) [PMID 33961781]; STAU1 (BioGRID) [PMID 30948266]; STRAP (BioGRID) [PMID 26344197]; SUV39H2 (IntAct) [PMID 17474147]; SYK (IntAct/DIP/BioGRID/HPRD) [PMID 7831290, 8657103, 8885868]; SYN1 (HPRD) [PMID 10899172]; SYNCRIP (BioGRID) [PMID 9341187]; TDRD1 (IntAct) [PMID 17474147]; TEC (HPRD) [PMID 10823839]; TEKT2 (IntAct/BioGRID) [PMID 26186194, 28514442].
PLCG1 interacts with TESPA1 (IntAct) [PMID 22561606]; TGM1 (BioGRID) [PMID 33961781]; TGOLN2 (IntAct) [PMID 17474147]; THEMIS (IntAct) [PMID 21189249, 23460737]; THUMPD3 (BioGRID) [PMID 35831314]; TIPRL (BioGRID) [PMID 26344197]; TLN1 (BioGRID) [PMID 35831314]; TNK1 (BioGRID/HPRD) [PMID 10873601]; TOP3B (BioGRID) [PMID 35748872]; TP53 (BioGRID) [PMID 32807901]; TRAIP (IntAct) [PMID 17474147]; TRIM14 (BioGRID) [PMID 29053956]; TRIM28 (BioGRID) [PMID 29955894]; TRIM67 (BioGRID) [PMID 36215168]; TRPC3 (BIND/HPRD) [PMID 15744307]; TRPM7 (BioGRID) [PMID 11941371]; TTC9B (IntAct/BioGRID) [PMID 28514442, 33961781]; TUB (BioGRID/HPRD) [PMID 10455176]; TXNDC5 (BioGRID) [PMID 35831314]; UBR7 (BioGRID) [PMID 22863883]; UCHL5 (BioGRID) [PMID 26344197]; UNC45A (BioGRID) [PMID 26344197]; USO1 (HPRD) [PMID 12507498]; VAV1 (BioGRID/HPRD) [PMID 9489702, 9891995, 16467851]; VAV2 (DIP) [PMID 20808760].
PLCG1 interacts with VAV3 (HPRD) [PMID 11094073]; VIL1 (IntAct/HPRD) [PMID 12937273, 16921170, 17229814]; WAS (IntAct/BioGRID/HPRD) [PMID 8805332, 8824280, 8892607]; WDR6 (BioGRID) [PMID 35831314]; XPO5 (BioGRID) [PMID 35831314]; ZAP70 (BioGRID/HPRD) [PMID 7629168, 8906806, 16467851]; ZFR (BioGRID) [PMID 35831314]; ZNF785 (IntAct/BioGRID) [PMID 28514442, 33961781]; ZP2 (IntAct) [PMID 17474147]; ZRANB1 (BioGRID) [PMID 35944360].
PLCG1 is in a complex with CBL (CORUM) [PMID 9489702, 16938345]; FYN (CORUM) [PMID 14647465]; GRB2 (CORUM) [PMID 9489702]; ITK (CORUM) [PMID 17148460]; KHDRBS1 (CORUM) [PMID 14647465]; LAT (CORUM) [PMID 9489702, 12040176, 15343367, 15696170, 16938345]; LCK (CORUM) [PMID 16938345]; LCP2 (CORUM) [PMID 9489702, 15696170, 16938345, 17148460]; PDGFRA (CORUM) [PMID 8943348, 10579907]; PIK3R1 (CORUM) [PMID 8943348, 9489702]; PTPN11 (CORUM) [PMID 8943348]; SOS1 (CORUM) [PMID 9489702, 15696170]; VAV1 (CORUM) [PMID 9489702, 17148460].